# Integration of provirus

Organism: Homo sapiens
Source: Harmonizome dataset Reactome Pathways 2024
Set type: pathway
Association: protein-pathway associations from curated pathways
Measurement: association by literature curation

Genes (9):
BANF1, HMGA1, KPNA1, LIG4, PPIA, PSIP1, XRCC4, XRCC5, XRCC6

Link: https://reactome.org/PathwayBrowser/#/R-HSA-162592
